# NONHSAG037254

Organism: Homo sapiens
Source: miEAA, NPInter mature

microRNAs (5):
hsa-miR-328-3p, hsa-miR-346, hsa-miR-331-3p, hsa-miR-339-5p, hsa-miR-135b-5p
